Organism: Rattus norvegicus
Source: miRDB v6.0
Method: targets predicted by MirTarget, scored from 50 to 100; a score above 80 is most likely real

Predicted targets, score 80 to 90 (26):
Tlnrd1, Abraxas1, Zbtb39, Wdr37, Slc2a10, Lpin2, Grb2, Lrif1, Dyrk3, Rab11a, Zbtb7c, Nlk, Abcb1a, Ngrn, Fzd4, Sema5a, Slc25a42, Synj1, Wfdc3, Osr1, Eya3, Angpt2, Tmem202, Zbtb33, Cfap68,
Sacm1l

Predicted targets, score 90 to 100 (6):
Pip4k2b, Igsf3, Acer1, C17h6orf62, Rad23a, Golph3

microRNA: rno-miR-509-5p
